Set: HP_HYPERPIGMENTED_NEVI
Species: Homo sapiens
Database: MSigDB 2026.2.Hs, Human Phenotype Ontology
Description: Hyperpigmented nevi
Exact source: HP:0007481

Members (7):
BRAF, KRAS, MAP2K1, MAP2K2, MC1R, OCA2, RBM28
